Organism: Homo sapiens
Source: Enrichr library Rare Diseases AutoRIF ARCHS4 Predictions
Set type: genes associated with a disease
Resource: https://amp.pharm.mssm.edu/geneshot/

Genes (200):
NFKB2, ABCD1, RELB, CTSA, CTDSP1, OSCAR, GAA, PPP1R12C, ARHGEF2, PFKFB3, ICAM1, PLAUR, GRINA, APH1A, CD68, TMEM127, SLAMF7, SLC15A3, MYH9, CTSZ, NFKB1, TLN1, EMILIN2, USF2, SH3BP1,
CRTC2, PPP6R1, MAP2K3, GRN, MGAT1, TRIP10, EFHD2, GRK2, MOGS, TPCN1, DENND4B, WDR81, LAMP1, IL10RA, TGFB1, RPS6KA1, EHBP1L1, MINK1, NFKBIE, SPI1, GNB2, CHMP4B, PARP12, ARHGAP31, CLASRP,
SECTM1, RIN3, FOSL2, AP5B1, ANXA11, TMBIM1, GPR84, FBRS, PRKCD, FURIN, STAT5A, LGALS9, SOCS3, ARHGEF1, ARHGAP45, SBNO2, DNM2, TCIRG1, TNFRSF14, CAPZB, STK40, SLC38A10, PILRA, NUCB1, PLXND1,
KLF13, GRAMD1A, TRAF1, MLLT6, IL4R, PPP1R9B, STAT6, TYK2, LAPTM5, TRAPPC10, MYO1G, PHRF1, RAB35, MOB3C, CYBA, MMP19, LILRB2, KHNYN, MAPKAPK2, TAP1, RIPK1, EML3, UNC93B1, TNFRSF1B, ZC3H12A,
CMTR1, TPP1, CD4, TGOLN2, TEP1, CEBPB, CYTH1, TNFAIP2, HLA-A, METRNL, TBC1D2B, RHOG, GNAI2, SUN2, MYO9B, FMNL1, ADORA2A, SIRPA, CLCN7, DHX58, PPP1R18, HCK, MAN2B1, C1QC, NLRC5,
SPHK1, VASP, SIGLEC1, LILRB4, TYMP, PSAP, CSK, ARAP1, EHD1, SPSB1, SEPTIN9, PLEKHM2, CTSD, PLEKHO2, CHST11, RAB5C, ARID5A, TMEM259, OGFR, PTPN1, ZNF710, RASSF5, MED15, MVP, PIM3,
ARHGAP4, RNF19B, NINJ1, GMIP, ISY1-RAB43, HELZ2, PACSIN2, FCGRT, HLA-B, CD40, ZNF865, PPM1M, PARP10, FLII, PLEKHO1, BCL3, DPP7, SDF4, STXBP2, SZRD1, IFNGR2, MSC, ELF4, SQOR, SRC,
AP5Z1, MAP3K11, RAPGEF1, TICAM1, UPF1, PIK3R5, TNIP1, WDR1, TFE3, CHPF2, TRIM25, ZDHHC5, PNPLA6, GAK, GBP2, REXO1, ANAPC2, CCR5, TOM1, CTSB, XAB2, ARHGEF11, ELL, LRP10, AMPD3

Gene list: Primary gastrointestinal melanoma
